Gene list: PDK3 human kinase ARCHS4 coexpression
Species: Homo sapiens
Database: Enrichr library ARCHS4 Kinases Coexp
Set type: genes whose expression correlates most with the named gene across public RNA-seq samples
Resource: http://amp.pharm.mssm.edu/archs4

Genes (299):
PRPF38A, TTLL12, MTRNR2L10, CH17-296N19.1, CLEC4M, UBA1, AC009237.8, CTD-2313J17.3, KAT2A, LRPPRC, ADCY2, APPL1, ANKRD20A18P, ZSCAN5C, DORIP1, TMEM140, ZNF648, EXOC3L4, ZPBP, POLI, STX11, RP1-27O5.3, TFG, BNIP3P24, DUSP12,
ARMH4, IMPA1, TP53TG3F, STK33P1, RFWD3, CALHM2, GRB14, TRAPPC9, PTGDR2, H2AC6, HACD4, INTS6L, DPEP3, NT5C3A, KRT18P29, PRKD1, TUBGCP5, TSC2, CXCR2P1, GOLGA7, MLLT10P1, GNPDA2, GMPR, SLBP, CTD-2349B8.1,
IGSF3, CPT2, PWWP3B, MTND1P32, HBP1, RXRB, C2orf76, UGGT2, MINPP1, SERPINA5, PHF8, IL17RB, MRPS26, CD99, PCCB, KLF1, RP11-19G24.2, RP5-1021I20.4, RNPS1P1, NKTR, MTX2, AC104131.1, SCLT1, RRN3P1, AMHR2,
CTPS2, NBR1, JMJD4, WHAMMP3, ZBTB49, SLC8B1, CTB-50E14.5, IMP3, LANCL3, DDX24, AQP10, RP11-392E22.9, PGAM1P2, BORCS5, EXOC1, AKAP19, ZNF410, CCDC126, PYM1, ZFP57, TET1P1, THNSL1, HLTF, RMDN1, ZNF599,
RP1-206D15.5, C2orf42, PLCL2, SLC25A39P1, CCDC169, FBXL7, TLE2, SPG7, TBC1D10A, ITPRIP, DHX29, MAP3K7CL, MTRNR2L8, CHIC2, IP6K2, NUP155, MTRNR2L12, CHD1L, AGTPBP1, TRIQK, RP11-506H20.2, VPS26C, GZF1, ATXN7L2, AL590762.7,
LIMS2, IST1, KLHL32, SUSD3, PRSS53, RP11-1180F24.1, RPL29P2, TMCO6, ANKRD20A11P, CTD-2545M3.6, KIF2C, CPNE5, MANSC1, PLA2G12A, CLCN3, SERPINF1, ATPSCKMT, ERC1, TUBB1, KIAA1210, MAGEC3, RGS18, HSPE1-MOB4, ZBTB26, RP11-368J21.3,
ZNF616, TOGARAM1, LAS1L, SLC25A1P5, MAP3K4, TEX264, SELP, CLEC18C, CELF2, BTG1P1, C1QBP, RP11-80H5.5, RABGAP1L, MARCHF11, GSTA6P, GDI2P1, FOS, MTG1, MAP2K5, RP11-392E22.5, ZNF707, DAPP1, CNPY3, INHA, VWA5A,
GLUD2, CREB3L4, ETNK2, SPSB3, MTCYBP19, ABT1, MRPL28, TMEM26, SMYD2, CFL1P5, ZNF436, RNF130, SCGB1C1, JMJD7, C4orf33, SLC38A10, TMEM131, RP11-578F21.9, GBE1, IL11RA, PLXNC1, ATG4B, TREML1, ISYNA1, RP11-412B14.2,
FMO4, RP11-736N17.11, PPM1M, DET1, ZBTB14, RP11-544M22.13, NTRK1, RPL29P14, BEND2, HORMAD1, LY6G6F, TJP2, SNRK, EIF4A3, SLX1A, NCBP2L, CMAS, DERL1, RPL29P22, UBE2Q2P1, VCL, ANKRA2, BNIP3, BRME1, ITM2B,
LDHAP1, TSPEAR, NFS1, PF4V1, USP6NL, FYN, PPBP, SEMA4B, TOE1, MAPRE1P1, PITRM1, FBXO28, AP000344.4, RP1-130H16.18, SCGB1C2, BTG3, BTNL2, PPCS, CYP4F29P, PRND, RP1-203P18.1, OGA, ENO1P4, PCYT1B, PCBP3,
CRYBA2, ABCB9, NPC1, PSPC1, KDM5D, CLEC18B, RUFY1, NFRKB, XPC, ZNF212, CORO2A, REX1BD, AC004754.3, PPBPP2, HSPBP1, INSRR, ZNF174, ANKMY2, MPC2, F8, MIS12, ZNF593, MATR3, CLEC1B, URAHP,
KDM4D, SMPD4P1, SLC12A4, CLEC18A, TCEA2, RBMXL2, EIF2B1, POLD1, DTD2, ZNF875, RP1-95L4.4, RPP25, PRNP, H3C10, PIDD1, SLA2, ZFAND6, FATE1, CLN3, POTEB3, RP11-432N13.2, P4HTM, RPA1, SECISBP2
